Organism: Homo sapiens
Source: Gene Ontology annotations
Aspect: biological process
Evidence codes: IMP mutant phenotype

Genes annotated directly (3):
- MIR16-1 (microRNA 16-1): involved in, IMP (occurs in decidua) PMID:23083510
- MIR181A2 (microRNA 181a-2): acts upstream of, IMP PMID:22714950
- MIR29B1 (microRNA 29b-1): involved in, IMP (results in division of mesenchymal stem cell of adipose tissue) PMID:27030318

GO term: negative regulation of mesenchymal stem cell proliferation
Any process that stops, prevents or reduces the frequency, rate or extent of mesenchymal stem cell proliferation.
Identifier: GO:1902461
Synonyms: down regulation of mesenchymal stem cell proliferation; down regulation of MSC proliferation; down-regulation of mesenchymal stem cell proliferation; down-regulation of MSC proliferation; downregulation of mesenchymal stem cell proliferation; downregulation of MSC proliferation
Parent terms: is a regulation of mesenchymal stem cell proliferation; is a negative regulation of stem cell proliferation
Regulates: negatively regulates mesenchymal stem cell proliferation
